Structure: lower urinary tract
Species: Mus musculus
Database: Alliance of Genome Resources curated wild-type expression
Identifier: EMAPA:36670
Parent terms: part of urinary system
Child terms with annotated genes: bladder (3570); urethra (3515); bladder-urethra transition zone (10); lower urinary tract epithelium (36); lower urinary tract mesenchyme (27)
Aspect: anatomical structure
Further genes annotated only to more specific terms: 4507

Genes expressed here (394):
- A4galt: (TS28, knock-in reporter) PMID:24194600
- Abca1: (TS28, knock-in reporter) PMID:24194600
- Abca3: (TS28, knock-in reporter) PMID:24194600
- Abhd8: (TS28, knock-in reporter) PMID:24194600
- Acadm: (TS28, knock-in reporter) PMID:24194600
- Acat2: (TS28, knock-in reporter) PMID:24194600
- Adam23: (TS28, knock-in reporter) PMID:24194600
- Adcy1: (TS28, knock-in reporter) PMID:24194600
- Adh5: (TS28, knock-in reporter) PMID:24194600
- Adipor1: (TS28, knock-in reporter) PMID:24194600
- Adipor2: (TS28, knock-in reporter) PMID:24194600
- Adsl: (TS28, knock-in reporter) PMID:24194600
- Ahnak: (TS28, knock-in reporter) PMID:24194600
- AI837181: (TS28, knock-in reporter) PMID:24194600
- Akap7: (TS28, knock-in reporter) PMID:24194600
- Aldh3a1: (TS28, knock-in reporter) PMID:24194600
- Aldoa: (TS28, knock-in reporter) PMID:24194600
- Alg10: (TS28, knock-in reporter) PMID:24194600
- Alg14: (TS28, knock-in reporter) PMID:24194600
- Alms1 (ALMS1, centrosome and basal body associated): (TS28, knock-in reporter) PMID:24194600
- Anapc13: (TS28, knock-in reporter) PMID:24194600
- Angptl4: (TS28, knock-in reporter) PMID:24194600
- Ankib1: (TS28, knock-in reporter) PMID:24194600
- Anks1: (TS28, knock-in reporter) PMID:24194600
- Ap1ar: (TS28, knock-in reporter) PMID:24194600
- Ap3s2: (TS28, knock-in reporter) PMID:24194600
- Ap4e1 (adaptor-related protein complex AP-4, epsilon 1): (TS28, knock-in reporter) PMID:24194600
- Aph1a: (TS28, knock-in reporter) PMID:24194600
- Aqp1: (TS28, knock-in reporter) PMID:24194600
- Aqp3: (TS28, knock-in reporter) PMID:24194600
- Arf1: (TS28, knock-in reporter) PMID:24194600
- Arg1: (TS21, immunohistochemistry) PMID:39798644
- Arhgef11: (TS28, knock-in reporter) PMID:24194600
- Arl15: (TS28, knock-in reporter) PMID:24194600
- Asb8: (TS28, knock-in reporter) PMID:24194600
- Ascc2: (TS28, knock-in reporter) PMID:24194600
- Ash2l: (TS28, knock-in reporter) PMID:24194600
- Atf2 (activating transcription factor 2): (TS28, knock-in reporter) PMID:24194600
- Atg13: (TS28, knock-in reporter) PMID:24194600
- Atg3: (TS28, knock-in reporter) PMID:24194600
- Atg4b: (TS28, knock-in reporter) PMID:24194600
- Atl2: (TS28, knock-in reporter) PMID:24194600
- Atn1: (TS28, knock-in reporter) PMID:24194600
- Atp2a2: (TS28, knock-in reporter) PMID:24194600
- Atp5mk (ATP synthase membrane subunit k): (TS28, knock-in reporter) PMID:24194600
- Axin2: (TS28, knock-in reporter) PMID:24194600
- Bag3: (TS28, knock-in reporter) PMID:24194600
- Bbox1: (TS28, knock-in reporter) PMID:24194600
- Bcl3: (TS28, knock-in reporter) PMID:24194600
- Bcl7b: (TS28, knock-in reporter) PMID:24194600
- Bicdl1: (TS28, knock-in reporter) PMID:24194600
- Bmp4: (TS28, knock-in reporter) PMID:24194600
- Boc: (TS28, knock-in reporter) PMID:24194600
- Borcs8: (TS28, knock-in reporter) PMID:24194600
- Btbd1: (TS28, knock-in reporter) PMID:24194600
- Btbd3: (TS28, knock-in reporter) PMID:24194600
- Btrc: (TS28, knock-in reporter) PMID:24194600
- C1qtnf2: (TS28, knock-in reporter) PMID:24194600
- Cab39l: (TS28, knock-in reporter) PMID:24194600
- Cabp1 (calcium binding protein 1): (TS28, knock-in reporter) PMID:24194600
- Cacna1b: (TS28, knock-in reporter) PMID:24194600
- Camk1: (TS28, knock-in reporter) PMID:24194600
- Casz1: (TS28, knock-in reporter) PMID:24194600
- Ccnt2: (TS28, knock-in reporter) PMID:24194600
- Cct4: (TS28, knock-in reporter) PMID:24194600
- Cd55: (TS28, knock-in reporter) PMID:24194600
- Cdc42 (cell division cycle 42): (TS28, knock-in reporter) PMID:24194600
- Cep164: (TS28, knock-in reporter) PMID:24194600
- Chd4: (TS28, knock-in reporter) PMID:24194600
- Chic2: (TS28, knock-in reporter) PMID:24194600
- Chmp4c: (TS28, knock-in reporter) PMID:24194600
- Chpt1: (TS28, knock-in reporter) PMID:24194600
- Cib1: (TS28, knock-in reporter) PMID:24194600
- Ckap4: (TS28, knock-in reporter) PMID:24194600
- Clcn3: (TS28, knock-in reporter) PMID:24194600
- Cldn12: (TS28, knock-in reporter) PMID:24194600
- Col1a2: (TS28, knock-in reporter) PMID:24194600
- Commd9: (TS28, knock-in reporter) PMID:24194600
- Comt (catechol-O-methyltransferase): (TS28, knock-in reporter) PMID:24194600
- Coq2: (TS28, knock-in reporter) PMID:24194600
- Creld2: (TS28, knock-in reporter) PMID:24194600
- Csk (c-src tyrosine kinase): (TS28, knock-in reporter) PMID:24194600
- Cspg4: (TS28, knock-in reporter) PMID:24194600
- Ctdsp1 (CTD small phosphatase 1): (TS28, knock-in reporter) PMID:24194600
- Ctdspl2: (TS28, knock-in reporter) PMID:24194600
- Ctsh (cathepsin H): (TS28, knock-in reporter) PMID:24194600
- Ctso: (TS28, knock-in reporter) PMID:24194600
- Cttn: (TS28, knock-in reporter) PMID:24194600
- Cul4a: (TS28, knock-in reporter) PMID:24194600
- Cyb561d2: (TS28, knock-in reporter) PMID:24194600
- Cyp4f16: (TS28, knock-in reporter) PMID:24194600
- Cyp7b1: (TS28, knock-in reporter) PMID:24194600
- Daam1: (TS28, knock-in reporter) PMID:24194600
- Daam2: (TS28, knock-in reporter) PMID:24194600
- Dapk1: (TS28, knock-in reporter) PMID:24194600
- Dbn1 (drebrin 1): (TS28, knock-in reporter) PMID:24194600
- Ddx1: (TS28, knock-in reporter) PMID:24194600
- Ddx39a: (TS28, knock-in reporter) PMID:24194600
- Dhx16: (TS28, knock-in reporter) PMID:24194600
- Dicer1: (TS28, knock-in reporter) PMID:24194600
- Dmac2l: (TS28, knock-in reporter) PMID:24194600
- Dnajc18: (TS28, knock-in reporter) PMID:24194600
- Dpm2: (TS28, knock-in reporter) PMID:24194600
- Dppa1: (TS28, knock-in reporter) PMID:24194600
- Dse: (TS28, knock-in reporter) PMID:24194600
- Dsg2: (TS28, knock-in reporter) PMID:24194600
- Eaf1: (TS28, knock-in reporter) PMID:24194600
- Eci2: (TS28, knock-in reporter) PMID:24194600
- Efcab14: (TS28, knock-in reporter) PMID:24194600
- Egln3: (TS28, knock-in reporter) PMID:24194600
- Eif1ad: (TS28, knock-in reporter) PMID:24194600
- Eif4h: (TS28, knock-in reporter) PMID:24194600
- Elmod2: (TS28, knock-in reporter) PMID:24194600
- Emc10: (TS28, knock-in reporter) PMID:24194600
- Emc8: (TS28, knock-in reporter) PMID:24194600
- Emg1: (TS28, knock-in reporter) PMID:24194600
- Ep400: (TS28, knock-in reporter) PMID:24194600
- Epas1: (TS28, knock-in reporter) PMID:24194600
- Epb41l4b: (TS28, knock-in reporter) PMID:24194600
- Eps8l2: (TS28, knock-in reporter) PMID:24194600
- Erc1: (TS28, knock-in reporter) PMID:24194600
- Esyt3: (TS28, knock-in reporter) PMID:24194600
- Ethe1: (TS28, knock-in reporter) PMID:24194600
- Evl: (TS28, knock-in reporter) PMID:24194600
- Fam13b (family with sequence similarity 13, member B): (TS28, knock-in reporter) PMID:24194600
- Fastkd2: (TS28, knock-in reporter) PMID:24194600
- Fbxl20: (TS28, knock-in reporter) PMID:24194600
- Fbxo11: (TS28, knock-in reporter) PMID:24194600
- Fbxw9: (TS28, knock-in reporter) PMID:24194600
- Fer1l4: (TS28, knock-in reporter) PMID:24194600
- Fgf7: (TS28, knock-in reporter) PMID:24194600
- Fgf9: (TS28, knock-in reporter) PMID:24194600
- Ficd: (TS28, knock-in reporter) PMID:24194600
- Flywch1: (TS28, knock-in reporter) PMID:24194600
- Fmnl3: (TS28, knock-in reporter) PMID:24194600
- Frmd4b: (TS28, knock-in reporter) PMID:24194600
- Frs2: (TS28, knock-in reporter) PMID:24194600
- Fstl1 (follistatin-like 1): (TS28, knock-in reporter) PMID:24194600
- Furin: (TS28, knock-in reporter) PMID:24194600
- Fzd3: (TS28, knock-in reporter) PMID:24194600
- G3bp1: (TS28, knock-in reporter) PMID:24194600
- Gabarapl2: (TS28, knock-in reporter) PMID:24194600
- Gfod2: (TS28, knock-in reporter) PMID:24194600
- Gfpt1: (TS28, knock-in reporter) PMID:24194600
- Ginm1 (glycoprotein integral membrane 1): (TS28, knock-in reporter) PMID:24194600
- Gins4: (TS28, knock-in reporter) PMID:24194600
- Gkap1: (TS28, knock-in reporter) PMID:24194600
- Gna13: (TS28, knock-in reporter) PMID:24194600
- Gnai1: (TS28, knock-in reporter) PMID:24194600
- Gnao1: (TS28, knock-in reporter) PMID:24194600
- Golga3: (TS28, knock-in reporter) PMID:24194600
- Gosr2: (TS28, knock-in reporter) PMID:24194600
- Gpr137b (G protein-coupled receptor 137B): (TS28, knock-in reporter) PMID:24194600
- Gstm4: (TS28, knock-in reporter) PMID:24194600
- Gtf2e2: (TS28, knock-in reporter) PMID:24194600
- Has3: (TS28, knock-in reporter) PMID:24194600
- Hexb: (TS28, knock-in reporter) PMID:24194600
- Hibadh: (TS28, knock-in reporter) PMID:24194600
- Hmga1: (TS28, knock-in reporter) PMID:24194600
- Hnrnpab: (TS28, knock-in reporter) PMID:24194600
- Hoxb13 (homeobox B13): (TS28, knock-in reporter) PMID:24194600
- Hspbap1: (TS28, knock-in reporter) PMID:24194600
- Ift172: (TS28, knock-in reporter) PMID:24194600
- Ift43: (TS28, knock-in reporter) PMID:24194600
- Igfbp7: (TS28, knock-in reporter) PMID:24194600
- Ino80d: (TS28, knock-in reporter) PMID:24194600
- Ints12: (TS28, knock-in reporter) PMID:24194600
- Irak2: (TS28, knock-in reporter) PMID:24194600
- Itch: (TS28, knock-in reporter) PMID:24194600
- Itgae: (TS28, knock-in reporter) PMID:24194600
- Jag2: (TS28, knock-in reporter) PMID:24194600
- Junb: (TS28, knock-in reporter) PMID:24194600
- Katnb1: (TS28, knock-in reporter) PMID:24194600
- Kcnb1: (TS28, knock-in reporter) PMID:24194600
- Kifc3: (TS28, knock-in reporter) PMID:24194600
- Klf7 (Kruppel-like transcription factor 7 (ubiquitous)): (TS28, knock-in reporter) PMID:24194600
- Klhdc2: (TS28, knock-in reporter) PMID:24194600
- Krt4: (TS22, immunohistochemistry) PMID:39798644; (TS21, immunohistochemistry) PMID:39798644
- Lama5: (TS28, knock-in reporter) PMID:24194600
- Lepr: (TS28, knock-in reporter) PMID:24194600
- Leprotl1: (TS28, knock-in reporter) PMID:24194600
- Lgals3: (TS28, knock-in reporter) PMID:24194600
- Lifr: (TS28, knock-in reporter) PMID:24194600
- Lpp: (TS28, knock-in reporter) PMID:24194600
- Lrrfip1: (TS28, knock-in reporter) PMID:24194600
- Lrrk1: (TS28, knock-in reporter) PMID:24194600
- Lta4h: (TS28, knock-in reporter) PMID:24194600
- Lypla1: (TS28, knock-in reporter) PMID:24194600
- Map3k7: (TS28, knock-in reporter) PMID:24194600
- Mapkap1: (TS28, knock-in reporter) PMID:24194600
- Mapkapk2: (TS28, knock-in reporter) PMID:24194600
- Mapkbp1: (TS28, knock-in reporter) PMID:24194600
- Marveld2: (TS28, knock-in reporter) PMID:24194600
- Mboat7: (TS28, knock-in reporter) PMID:24194600
- Mcu: (TS28, knock-in reporter) PMID:24194600
- Mfsd8 (major facilitator superfamily domain containing 8): (TS28, knock-in reporter) PMID:24194600
- Micu1: (TS28, knock-in reporter) PMID:24194600
- Mif4gd: (TS28, knock-in reporter) PMID:24194600
- Mlh1 (mutL homolog 1): (TS28, knock-in reporter) PMID:24194600
- Mllt3 (myeloid/lymphoid or mixed-lineage leukemia; translocated to, 3): (TS28, knock-in reporter) PMID:24194600
- Mmgt2: (TS28, knock-in reporter) PMID:24194600
- Mmp14: (TS22, RNA in situ) PMID:9325265
- Mmp15: (TS28, knock-in reporter) PMID:24194600
- Mmp16: (TS28, knock-in reporter) PMID:24194600
- Mob2: (TS28, knock-in reporter) PMID:24194600
- Mpp2: (TS28, knock-in reporter) PMID:24194600
- Mpzl2: (TS28, knock-in reporter) PMID:24194600
- Mrpl33: (TS28, knock-in reporter) PMID:24194600
- Mtch2: (TS28, knock-in reporter) PMID:24194600
- Myof: (TS28, knock-in reporter) PMID:24194600
- Nagk: (TS28, knock-in reporter) PMID:24194600
- Naxe: (TS28, knock-in reporter) PMID:24194600
- Nbr1 (NBR1, autophagy cargo receptor): (TS28, knock-in reporter) PMID:24194600
- Ncbp3: (TS28, knock-in reporter) PMID:24194600
- Ncf4: (TS28, knock-in reporter) PMID:24194600
- Ncoa3: (TS28, knock-in reporter) PMID:24194600
- Nedd4: (TS28, knock-in reporter) PMID:24194600
- Nid2: (TS28, knock-in reporter) PMID:24194600
- Nisch: (TS28, knock-in reporter) PMID:24194600
- Nol4l: (TS28, knock-in reporter) PMID:24194600
- Nos1ap: (TS28, knock-in reporter) PMID:24194600
- Notch1 (notch 1): (TS28, knock-in reporter) PMID:24194600
- Nptn: (TS28, knock-in reporter) PMID:24194600
- Nr1d1: (TS28, knock-in reporter) PMID:24194600
- Nr2c2: (TS28, knock-in reporter) PMID:24194600
- Nr6a1 (nuclear receptor subfamily 6, group A, member 1): (TS28, knock-in reporter) PMID:24194600
- Nras: (TS28, knock-in reporter) PMID:24194600
- Nsd3: (TS28, knock-in reporter) PMID:24194600
- Ntn4: (TS28, knock-in reporter) PMID:24194600
- Nub1 (negative regulator of ubiquitin-like proteins 1): (TS28, knock-in reporter) PMID:24194600
- Nudt5: (TS28, knock-in reporter) PMID:24194600
- Nup62 (nucleoporin 62): (TS28, knock-in reporter) PMID:24194600
- Nxn: (TS28, knock-in reporter) PMID:24194600
- Orai1: (TS28, knock-in reporter) PMID:24194600
- Otp: (TS28, knock-in reporter) PMID:24194600
- Otub1: (TS28, knock-in reporter) PMID:24194600
- Otud4: (TS28, knock-in reporter) PMID:24194600
- Otud6b: (TS28, knock-in reporter) PMID:24194600
- Pank3: (TS28, knock-in reporter) PMID:24194600
- Pard3: (TS28, knock-in reporter) PMID:24194600
- Pawr (pro-apoptotic WT1 regulator): (TS28, knock-in reporter) PMID:24194600
- Pbx3: (TS28, knock-in reporter) PMID:24194600
- Pcnx3: (TS28, knock-in reporter) PMID:24194600
- Pcp4l1 (Purkinje cell protein 4-like 1): (TS28, knock-in reporter) PMID:24194600
- Pcx: (TS28, knock-in reporter) PMID:24194600
- Pde12: (TS28, knock-in reporter) PMID:24194600
- Pde3b: (TS28, knock-in reporter) PMID:24194600
- Pde4dip: (TS28, knock-in reporter) PMID:24194600
- Pde8a (phosphodiesterase 8A): (TS28, knock-in reporter) PMID:24194600
- Pdgfrb: (TS28, knock-in reporter) PMID:24194600
- Pdzd8: (TS28, knock-in reporter) PMID:24194600
- Pes1: (TS28, knock-in reporter) PMID:24194600
- Pfdn5: (TS28, knock-in reporter) PMID:24194600
- Pigq: (TS28, knock-in reporter) PMID:24194600
- Pink1: (TS28, knock-in reporter) PMID:24194600
- Pitx2: (TS28, knock-in reporter) PMID:24194600
- Pkd1: (TS28, knock-in reporter) PMID:24194600
- Pkn1: (TS28, knock-in reporter) PMID:24194600
- Plau: (TS28, knock-in reporter) PMID:24194600
- Plpp3: (TS28, knock-in reporter) PMID:24194600
- Plscr3: (TS28, knock-in reporter) PMID:24194600
- Pmepa1 (prostate transmembrane protein, androgen induced 1): (TS28, knock-in reporter) PMID:24194600
- Pmpcb: (TS28, knock-in reporter) PMID:24194600
- Podn: (TS28, knock-in reporter) PMID:24194600
- Polr1a: (TS28, knock-in reporter) PMID:24194600
- Polr1g: (TS28, knock-in reporter) PMID:24194600
- Pom121: (TS28, knock-in reporter) PMID:24194600
- Pon2 (paraoxonase 2): (TS28, knock-in reporter) PMID:24194600
- Pparg: (TS28, knock-in reporter) PMID:24194600
- Ppm1a: (TS28, knock-in reporter) PMID:24194600
- Ppp2cb: (TS28, knock-in reporter) PMID:24194600
- Ppt2: (TS28, knock-in reporter) PMID:24194600
- Pptc7: (TS28, knock-in reporter) PMID:24194600
- Prdm4: (TS28, knock-in reporter) PMID:24194600
- Prkaa2: (TS28, knock-in reporter) PMID:24194600
- Prkab1: (TS28, knock-in reporter) PMID:24194600
- Prkab2: (TS28, knock-in reporter) PMID:24194600
- Psmd5: (TS28, knock-in reporter) PMID:24194600
- Ptch2: (TS28, knock-in reporter) PMID:24194600
- Pts: (TS28, knock-in reporter) PMID:24194600
- Rab23: (TS28, knock-in reporter) PMID:24194600
- Rab4a: (TS28, knock-in reporter) PMID:24194600
- Rbm34 (RNA binding motif protein 34): (TS28, knock-in reporter) PMID:24194600
- Rbms1 (RNA binding motif, single stranded interacting protein 1): (TS28, knock-in reporter) PMID:24194600
- Rcc2: (TS28, knock-in reporter) PMID:24194600
- Rcn3 (reticulocalbin 3, EF-hand calcium binding domain): (TS28, knock-in reporter) PMID:24194600
- Rexo2: (TS28, knock-in reporter) PMID:24194600
- Rft1: (TS28, knock-in reporter) PMID:24194600
- Rfx7: (TS28, knock-in reporter) PMID:24194600
- Rgs5: (TS28, knock-in reporter) PMID:24194600
- Ric8b: (TS28, knock-in reporter) PMID:24194600
- Rimoc1: (TS28, knock-in reporter) PMID:24194600
- Rnaset2b: (TS28, knock-in reporter) PMID:24194600
- Rnd3: (TS28, knock-in reporter) PMID:24194600
- Rnf10: (TS28, knock-in reporter) PMID:24194600
- Rnf121: (TS28, knock-in reporter) PMID:24194600
- Rpl7l1: (TS28, knock-in reporter) PMID:24194600
- Rptor (regulatory associated protein of MTOR, complex 1): (TS28, knock-in reporter) PMID:24194600
- Rrm1: (TS28, knock-in reporter) PMID:24194600
- Rtraf: (TS28, knock-in reporter) PMID:24194600
- Ryr2: (TS28, knock-in reporter) PMID:24194600
- Sbno1: (TS28, knock-in reporter) PMID:24194600
- Scarb1: (TS28, knock-in reporter) PMID:24194600
- Scnn1b: (TS28, knock-in reporter) PMID:24194600
- Sdc4: (TS28, knock-in reporter) PMID:24194600
- Sdhc (succinate dehydrogenase complex, subunit C, integral membrane protein): (TS28, knock-in reporter) PMID:24194600
- Sec63: (TS28, knock-in reporter) PMID:24194600
- Sema3f: (TS28, knock-in reporter) PMID:24194600
- Serf2: (TS28, knock-in reporter) PMID:24194600
- Shh: (TS28, knock-in reporter) PMID:24194600
- Sirt3: (TS28, knock-in reporter) PMID:24194600
- Slc16a3: (TS28, knock-in reporter) PMID:24194600
- Slc25a24: (TS28, knock-in reporter) PMID:24194600
- Slc35e2: (TS28, knock-in reporter) PMID:24194600
- Slc40a1: (TS28, knock-in reporter) PMID:24194600
- Slc7a2: (TS28, knock-in reporter) PMID:24194600
- Slc9a4: (TS28, knock-in reporter) PMID:24194600
- Smagp: (TS28, knock-in reporter) PMID:24194600
- Smim11: (TS28, knock-in reporter) PMID:24194600
- Smoc1: (TS28, knock-in reporter) PMID:24194600
- Smurf1: (TS28, knock-in reporter) PMID:24194600
- Smurf2: (TS28, knock-in reporter) PMID:24194600
- Snapc1: (TS28, knock-in reporter) PMID:24194600
- Sorl1: (TS28, knock-in reporter) PMID:24194600
- Sort1: (TS28, knock-in reporter) PMID:24194600
- Sptbn2: (TS28, knock-in reporter) PMID:24194600
- Srprb: (TS28, knock-in reporter) PMID:24194600
- Srsf11: (TS28, knock-in reporter) PMID:24194600
- Stambp: (TS28, knock-in reporter) PMID:24194600
- Stard10: (TS28, knock-in reporter) PMID:24194600
- Strn4: (TS28, knock-in reporter) PMID:24194600
- Sun2: (TS28, knock-in reporter) PMID:24194600
- Susd6: (TS28, knock-in reporter) PMID:24194600
- Synrg: (TS28, knock-in reporter) PMID:24194600
- Tango6: (TS28, knock-in reporter) PMID:24194600
- Tardbp: (TS28, knock-in reporter) PMID:24194600
- Tatdn2: (TS28, knock-in reporter) PMID:24194600
- Tbc1d1: (TS28, knock-in reporter) PMID:24194600
- Tbkbp1: (TS28, knock-in reporter) PMID:24194600
- Tcaim: (TS28, knock-in reporter) PMID:24194600
- Tent4a: (TS28, knock-in reporter) PMID:24194600
- Tfeb: (TS28, knock-in reporter) PMID:24194600
- Tm6sf2: (TS28, knock-in reporter) PMID:24194600
- Tmed3: (TS28, knock-in reporter) PMID:24194600
- Tmem138: (TS28, knock-in reporter) PMID:24194600
- Tmem161b: (TS28, knock-in reporter) PMID:24194600
- Tmem237: (TS28, knock-in reporter) PMID:24194600
- Tmem43: (TS28, knock-in reporter) PMID:24194600
- Tmem51: (TS28, knock-in reporter) PMID:24194600
- Tmtc3: (TS28, knock-in reporter) PMID:24194600
- Tnfrsf1a: (TS28, knock-in reporter) PMID:24194600
- Tnip1: (TS28, knock-in reporter) PMID:24194600
- Tnpo2: (TS28, knock-in reporter) PMID:24194600
- Tnxb: (TS28, knock-in reporter) PMID:24194600
- Tomm6: (TS28, knock-in reporter) PMID:24194600
- Tor1aip1: (TS28, knock-in reporter) PMID:24194600
- Trappc2b: (TS28, knock-in reporter) PMID:24194600
- Trib1 (tribbles pseudokinase 1): (TS28, knock-in reporter) PMID:24194600
- Trib2: (TS28, knock-in reporter) PMID:24194600
- Trim3: (TS28, knock-in reporter) PMID:24194600
- Trim39: (TS28, knock-in reporter) PMID:24194600
- Trp53: (TS28, knock-in reporter) PMID:24194600
- Trpm7: (TS28, knock-in reporter) PMID:24194600
- Tspan11: (TS28, knock-in reporter) PMID:24194600
- Tubb6: (TS28, knock-in reporter) PMID:24194600
- Tulp3: (TS28, knock-in reporter) PMID:24194600
- Txnip: (TS28, knock-in reporter) PMID:24194600
- Ube2b: (TS28, knock-in reporter) PMID:24194600
- Ubp1: (TS28, knock-in reporter) PMID:24194600
- Ubxn7: (TS28, knock-in reporter) PMID:24194600
- Uchl1: (TS28, knock-in reporter) PMID:24194600
- Uqcrq: (TS28, knock-in reporter) PMID:24194600
- Usf3 (upstream transcription factor family member 3): (TS28, knock-in reporter) PMID:24194600
- Usp14: (TS28, knock-in reporter) PMID:24194600
- Usp2: (TS28, knock-in reporter) PMID:24194600
- Usp22: (TS28, knock-in reporter) PMID:24194600
- Usp3: (TS28, knock-in reporter) PMID:24194600
- Usp38: (TS28, knock-in reporter) PMID:24194600
- Vps4a: (TS28, knock-in reporter) PMID:24194600
- Vps9d1: (TS28, knock-in reporter) PMID:24194600
- Wbp1l: (TS28, knock-in reporter) PMID:24194600
- Wdr1: (TS28, knock-in reporter) PMID:24194600
- Yod1: (TS28, knock-in reporter) PMID:24194600
- Zbtb5: (TS28, knock-in reporter) PMID:24194600
- Zfp148: (TS28, knock-in reporter) PMID:24194600
- Zfp207: (TS28, knock-in reporter) PMID:24194600
- Zfp420: (TS28, knock-in reporter) PMID:24194600
- Zfp580: (TS28, knock-in reporter) PMID:24194600
- Zfp609: (TS28, knock-in reporter) PMID:24194600
- Zfp830: (TS28, knock-in reporter) PMID:24194600
- Zfp871: (TS28, knock-in reporter) PMID:24194600
- Zfpl1: (TS28, knock-in reporter) PMID:24194600
- Zfyve21: (TS28, knock-in reporter) PMID:24194600
- Zscan21: (TS28, knock-in reporter) PMID:24194600
